postsynaptic specialization
Danio rerio, Gene Ontology annotations

A network of proteins within and adjacent to the postsynaptic membrane. Its major components include neurotransmitter receptors and the proteins that spatially and functionally organize them such as anchoring and scaffolding molecules, signaling enzymes and cytoskeletal components.

Identifier: GO:0099572
Parent terms: is a organelle; part of postsynapse
Child terms with annotated genes: postsynaptic density (140); postsynaptic specialization, intracellular component (2); postsynaptic specialization membrane (73)
Aspect: cellular component
Evidence codes: IBA biological aspect of ancestor

Genes annotated directly: is active in, IBA (4):
dlgap1a dlgap1b gphna gphnb

Further genes annotated to more specific terms (149):
abhd17aa, abhd17ab, abhd17c, adam22, add1, add2, add3b, adgrb1a, als2a, arhgap32a, arhgap32b, arhgap33, arhgap44a, arhgef9a, arhgef9b, bcr, cacna1c, cacng2b, cacng3b, cacng4b, cacng5a, cacng7a, cacng8a, cacng8b, camk1a,
camk2b1, camk2b2, camk2d1, camk2d2, camk2g1, chrna10a, chrna10b, chrnb2, chrnb4, chrnb5a, chrne, chrng, clstn1, clstn2a, clstn2b, clstn3, cpeb4a, dagla, dbnlb, dlg1a, dlg1b, dlg2, dlg4b, dnajc6, dnm1b,
dnm3a, dtnbp1a, eef2k, elfn1a, elfn1b, elfn2a, erbin, glra1, glra3, glra4a, gper1, gria2a, gria3b, grid1a, grid1b, grid2, grik1a, grik1b, grik2, grik3, grik4, grik5, grik6, grin1a, grin1b,
grin2aa, grin2bb, grin2ca, grin3a, grin3ba, grin3bb, grm1a, grm1b, homer1b, homer2, inpp4aa, inpp4ab, insyn1, insyn2aa, insyn2ab, iqsec3a, iqsec3b, kalrna, kalrnb, klhl17, lrrc4.1, lrrc4.2, lrrc4ba, lrrc4bb, lrrc4cb,
lrrc7, neto1l, neto2a, neto2b, neurl1aa, neurl1ab, nlgn2a, nlgn4xa, nos1, nptna, nsmfb, plppr4a, ppp1r9a, ppp1r9ala, ppp1r9alb, ppp1r9ba, prickle1b, prr7, ptena, ptenb, ptprda, rtn1b, rtn2a, rtn3, samd14,
scrib, sh2d5, shank1, shank2a, shank2b, shank3a, shank3b, shisa7a, shisa7b, shisa9a, shisa9b, si:ch211-132f19.7, si:ch211-251b21.1, si:ch211-264f5.8, si:dkey-206f10.1, sigmar1, slitrk1, slitrk3b, sorcs2, srgap2, tanc1a, tmem108, ube3b, zdhhc2
